GO term: autocrine signaling
Species: Mus musculus
Database: Gene Ontology annotations
Description: Signaling between cells of the same type. The signal produced by the signaling cell binds to a receptor on, and affects a cell of the same type.
Identifier: GO:0035425
Synonyms: autocrine signalling
Parent terms: is a cell-cell signaling
Aspect: biological process
Evidence codes: IBA biological aspect of ancestor; IEA electronic annotation; ISO sequence orthology; ISS sequence or structural similarity

Genes annotated directly (4):
- Hilpda (hypoxia inducible lipid droplet associated): involved in, ISS; IBA; IEA; ISO
- S100a9 (S100 calcium binding protein A9 (calgranulin B)): involved in, IBA; ISO
- Fzd1 (frizzled class receptor 1): involved in, IEA; ISO
- Gm5849 (predicted gene 5849): involved in, IBA; ISO

Genes annotated directly: involved in, ISO (7):
- Cd68 (CD68 antigen)
- Cx3cl1 (C-X3-C motif chemokine ligand 1)
- Cx3cr1 (C-X3-C motif chemokine receptor 1)
- Il6 (interleukin 6)
- Il6ra (interleukin 6 receptor, alpha)
- Il6st (interleukin 6 signal transducer)
- S100a8 (S100 calcium binding protein A8 (calgranulin A))
